# PMC10247733-41408 2023 863 MOESM2 ESM.pdf-435-RPS6KA3 RPS6KA3

Organism: Homo sapiens
Source: Enrichr library Rummagene kinases
Set type: gene sets mined from supplementary tables of open-access papers
Resource: https://rummagene.com/

Genes (37):
CNOT9, METTL25B, RPS6KA4, RPS6KA5, RPS6KA6, RPS6KB1, RPS6KB2, RPS6KC1, RPS6KL1, RPS7, RPS8, RPS9, RPSA, RPSA2, RPTN, RPTOR, RPUSD1, RPUSD2, RPUSD3, RPUSD4, RRAD, RRAGA, RRAGB, RRAGC, RRAGD,
RRAS, RRAS2, RRBP1, RREB1, RRH, RRM1, RRM2, RRM2B, RRN3, RRN3P2, RRP1, RRP12

Study: PMC10247733
